Cell type: Transitional exhausted CD8+ T cell, Liver, Hepatocellular Carcinoma
Species: Homo sapiens
Database: CellMarker 2.0
Cell Ontology: CL:0011025
Papers: Understanding initiation and progression of hepatocellular carcinoma through single cell sequencing. Biochimica et biophysica acta. Reviews on cancer 2022 (PMID 35304295)
Tissue: Liver
Condition: Hepatocellular Carcinoma

Marker genes (5):
- PDCD1 (programmed cell death 1): reported as PD-1; review (PMID 35304295)
- DUSP4 (dual specificity phosphatase 4): review (PMID 35304295)
- HAVCR2 (hepatitis A virus cellular receptor 2): review (PMID 35304295)
- GZMK (granzyme K): review (PMID 35304295)
- CSF1 (colony stimulating factor 1): review (PMID 35304295)
